gga-miR-6543-5p
Gallus gallus, miRDB v6.0

Method: targets predicted by MirTarget, scored from 50 to 100; a score above 80 is most likely real

Predicted targets, score 80 to 90 (46):
C12orf75 RNASET2 PTGS2 AKNA ATG14 LOC419250 ATP5MK SAXO2 CLDND1 EBF3 SIPA1L2 ARL2BP SLTM CRAT RGNL OPN3 SYNJ1 SH3YL1 F2RL1 PPM1A EGFR CENPW CA4 ATE1 G2E3
CDC42 NMT2 SDE2 NTRK2 CD44 LYPLA2 NCF4 OLFML2A NAMPTP1 NFATC2 GHRL C9orf72 STK10 WASF3 ADAMTS6 PEDS1 TPH2 CCAR1 SLC16A1 SUPT20H GPR12

Predicted targets, score 90 to 100 (15):
- TCF12 (transcription factor 12)
- ALDH1A3 (aldehyde dehydrogenase 1 family member A3)
- PTPRB (protein tyrosine phosphatase, receptor type B)
- FUBP3 (far upstream element binding protein 3)
- BICC1 (BicC family RNA binding protein 1)
- MTHFD1 (methylenetetrahydrofolate dehydrogenase, cyclohydrolase and formyltetrahydrofolate synthetase 1)
- GRM3 (glutamate metabotropic receptor 3)
- PLA2G4B (phospholipase A2 group IVB)
- SLC6A2 (solute carrier family 6 member 2)
- SSX2IP (SSX family member 2 interacting protein)
- TAB2 (TGF-beta activated kinase 1/MAP3K7 binding protein 2)
- MAPK12 (mitogen-activated protein kinase 12)
- GGT7 (gamma-glutamyltransferase 7)
- TNS1 (tensin 1)
- CLTC (clathrin heavy chain)

Transcript models since retired from RefSeq, score 80 or more (35):
- XM_004935601
- XM_004947259
- XM_015278767
- XM_015278903
- XM_015278910
- XM_015280140
- XM_015282943
- XM_015282946
- XM_015284062
- XM_015284065
- XM_015284275
- XM_015284394
- XM_015284396
- XM_015284397
- XM_015284398
- XM_015285351
- XM_015285356
- XM_015287364
- XM_015287494
- XM_015287964
- XM_015289023
- XM_015289027
- XM_015290814
- XM_015292729
- XM_015292730
- XM_015295985
- XM_015296529
- XM_015296530
- XM_015296531
- XM_015299020
- XM_015299021
- XM_015299022
- XM_015299023
- XM_015299768
- XM_015301808
